Set: Intractable hiccups
Species: Homo sapiens
Database: Enrichr library Rare Diseases AutoRIF Gene Lists
Set type: genes associated with a disease
Resource: https://amp.pharm.mssm.edu/geneshot/

Genes (25):
AQP4 ARC C2 C3 C5 C6 C7 CAD CFP COIL FRY GAL HP ITCH KIT MOG MSC NTS PML POMC PRKN PTS SRI STAR TCF3
